Charcot-Marie-Tooth disease type 2B1
Mus musculus, Rat Genome Database disease ontology annotations

A Charcot-Marie-Tooth disease type 2 that has material basis in homozygous mutation in the lamin A/C gene (LMNA) on chromosome 1q22.

Identifier: DOID:0110156
Synonyms: autosomal recessive axonal CMT4C1; autosomal recessive Charcot-Marie-Tooth disease type 2B1; Charcot-Marie-Tooth disease, axonal, autosomal recessive, B1; CHARCOT-MARIE-TOOTH DISEASE, AXONAL, AUTOSOMAL RECESSIVE, TYPE 2B1; Charcot-Marie-Tooth disease, axonal, Type 2B1; Charcot-Marie-Tooth disease, neuronal, Type 2B1
Parent terms: is a Charcot-Marie-Tooth disease type 2; is a autosomal recessive disease; is a Laminopathies
Evidence codes: IAGP association of genotype and phenotype; ISO sequence orthology

Genes annotated directly (1):
- Lmna (lamin A): IAGP from MouseDO; ISO from CTD; ISO from OMIM; 2 more
